microRNA set: GO0032926 negative regulation of activin receptor signaling pathway
Species: Homo sapiens
Database: miEAA, miRWalk GO mature

microRNAs (29):
hsa-let-7b-5p hsa-miR-1-3p hsa-miR-10a-5p hsa-miR-10b-5p hsa-miR-122-5p hsa-miR-124-3p hsa-miR-130a-3p hsa-miR-130b-3p hsa-miR-148a-3p hsa-miR-149-5p hsa-miR-155-5p hsa-miR-186-5p hsa-miR-195-5p hsa-miR-196a-5p hsa-miR-197-3p hsa-miR-19b-3p hsa-miR-22-3p hsa-miR-221-3p hsa-miR-320a-3p hsa-miR-335-5p hsa-miR-340-5p hsa-miR-375-3p hsa-miR-484 hsa-miR-590-3p hsa-miR-744-5p
hsa-miR-9-5p hsa-miR-92a-3p hsa-miR-92b-3p hsa-miR-99a-5p
